Organism: Homo sapiens
Source: ChEA3 tissue library, prostate
Content: genes co-expressed with the factor in samples of this tissue

Co-expressed genes (300):
DEFB103B, RP11-321E2.7, CTD-2299I21.1, RP5-1004I9.2, RP11-68L18.2, RP11-163I18.2, OR10AA1P, PLA2G12AP2, ELOCP13, RP11-787P24.2, RP11-589F4.2, PSMA6P3, MTND1P31, CTD-2244C20.1, RP11-814M22.2, OR6C65, PAXBP1P1, EI24P2, OR1D4, NEK4P2, EIF4EBP2P1, RP11-719N22.1, OR10B1P, RP3-377O6.2, BNIP3P31,
RP11-344A7.1, RP11-448N11.3, CYP2C44, RP11-97F8.1, TPM3P3, EDDM3DP, RP11-388E23.4, HMGB3P12, RP11-568J23.7, OR8I1P, RP11-72M10.5, RP11-286H14.2, TUBB4BP1, CHCHD2P4, PDCL3P7, CCDC34P1, OR5H15, ELOCP30, LYPLA1P1, RPL30P5, C2orf69P4, OR9G3P, OR5M8, DEFB103A, OR5H14,
ZKSCAN8P2, AC114783.1, ZNF646P1, OR5M10, RP11-157B13.13, RP11-157B13.3, CTB-88F18.2, OR4A16, RP4-560B9.6, IFNWP15, RP11-359P18.7, OR6D1P, RPS27P5, FAM106DP, MTCYBP22, MOB1AP1, CLPTM1LP1, PABPC1P5, OR9G4, OR5M1, RP11-748L13.7, ZNF886P, CTHRC1P1, RP11-313I2.7, RP1-172I22.1,
VPREB1, HMGN1P16, RPL36P18, RP11-505K1.1, CDY22P, RP5-967N21.2, RP11-392L5.2, CENPUP1, DUTP8, OR5BR1P, RP11-496I2.8, OR10J1, CTD-2521M24.10, KRT8P27, LL22NC03-123E1.5, AC010153.3, AC119403.1, OR2Z1, TAS2R7, RP11-250H24.6, NOS2P2, RP11-463H24.1, RTN3P1, RP11-232D9.2, KRT18P50,
RP11-11N6.1, OR2M5, SETSIP, RP11-481E4.1, AC008173.1, AC080002.1, OR2T12, AC018712.2, TMSB10P2, RP11-451H23.2, KB-1433G4.1, CTD-2267D19.7, RP11-122C5.2, RP11-318K12.1, RP11-678G14.5, KRT18P44, OR4A1P, UQCRHP4, CYB5AP4, OR6M3P, RP11-760D2.10, SPAG11A, RP11-588H23.5, RPS12P21, RP11-395M19.1,
RP11-1277H1.3, HMGB1P46, PHKBP1, RP4-666O22.3, RP11-342F21.1, CNN2P7, RP11-377H23.1, PABPC1P2, RP11-93K22.1, RP11-512N21.1, RP1-300I2.3, STRA8, KIR2DP1, FLT1P1, RP11-521D12.4, OR2J3, TRAV28, MTND1P35, MTCO2P4, TOMM22P6, FDPSP6, RP11-156F23.2, POLR3GP2, GAPDHP41, MTND2P31,
SFPQP1, RP11-338L22.3, TAS1R2, RP11-552J9.12, RP11-524L6.3, RP11-483E23.9, DDX18P6, RP11-38O23.3, FAM47C, RP3-461P17.6, CFTRP1, RP11-440D17.6, MTATP6P14, AC104698.2, UGT2B29P, RP11-228O6.2, TRAJ33, RP3-388M5.8, KRT128P, SLC25A3P1, KRT8P20, OR2N1P, SPATA31B1P, CBX3P3, MRM3P1,
RP11-736K12.1, RP11-107P7.1, CFAP95, RP11-228G3.1, TRAV34, OR5I1, RP11-9L18.2, OR6C5P, KCTD9P4, DEFB107B, RP11-455J15.1, RP11-536C10.19, RP11-121C6.4, RPS7P2, THAP12P8, HCFC2P1, DEFB107A, UBE2U, RPEP2, ISCUP1, TPST2P1, OR52X1P, ELK1P1, RP11-296L22.7, RP11-572P18.2,
OR5D17P, FAM166AP3, AC005777.3, LL22NC03-88E1.18, RP11-678B3.1, GTF2F2P2, CNTNAP3P1, RP11-219H23.2, CTD-2036J7.1, RPL35AP3, RP5-901A4.5, CARS1P2, HNRNPCL1, RP11-856M7.7, AC008694.3, FABP5P1, AC013269.5, KRT18P55, IL17F, KCTD10P1, SLC9B1P4, IGHV7-34-1, MS4A5, CYCSP49, CTB-152G17.4,
IGBP1P3, MRGPRX2, RPL23AP93, SCN10A, RP11-1G11.2, C10orf105, RP11-564C24.1, ATP5MC1P1, TERF1P4, TUBB8P2, RANP7, RP11-331H2.4, VN1R35P, OR4G2P, RP11-101E5.7, ZNF72BP, OR56A3, SRRM1P2, EIF4E1B, OR7E158P, CTC-507E2.2, TAS2R60, KRTAP10-5, ABHD17AP9, OR11I1P,
RP11-762B21.5, CTD-2272G21.3, ERVW-2, SNX18P27, METTL24, IGHV3-65, E2F3P1, CTD-2269E23.4, KRTAP13-3, MTCYBP10, RPL12P36, RP11-339A11.1, CTA-326K9.1, VN1R76P, KCNA1, JKAMPP1, RP11-90K18.1, NUTM2F, RP11-255E6.5, DUX4L28, AC096664.1, RP11-707M1.1, RP11-160N1.8, AC006499.7, RP3-393B19.1,
RP11-1348G14.6, SALL1P1, NUTM1, RP13-492C18.1, PAICSP5, OR10Q2P, CTD-3145H4.1, OR2H1, TAS2R9, BUD31P2, MMP27, REG3G, MTCO3P1, TRAV8-4, RP11-497J7.1, BANF1P5, CEACAMP5, KIR3DL2, RPL35AP30, KRTAP3-4P, COL6A5, OR4F5, RP11-632K21.7, AC091304.1, CTD-2031P19.4

Transcription factor: TFDP3 (transcription factor Dp family member 3)
